GO term: ketone catabolic process
Species: Gallus gallus
Database: Gene Ontology annotations
Description: The chemical reactions and pathways resulting in the breakdown of ketones, a class of organic compounds that contain the carbonyl group, CO, and in which the carbonyl group is bonded only to carbon atoms. The general formula for a ketone is RCOR, where R and R are alkyl or aryl groups.
Identifier: GO:0042182
Synonyms: ketone breakdown; ketone catabolism; ketone degradation
Parent terms: is a ketone metabolic process; is a small molecule catabolic process
Child terms with annotated genes: methylglyoxal catabolic process (5); quinone catabolic process (1)
Aspect: biological process
Evidence codes: IEA electronic annotation

Genes annotated directly (1):
- BDH1A (3-hydroxybutyrate dehydrogenase 1A): involved in, IEA

Further genes annotated to more specific terms (6):
- PDDC1 (Parkinson disease 7 domain containing 1)
- NQO2 (NAD(P)H quinone dehydrogenase 2)
- HAGHL (hydroxyacylglutathione hydrolase like)
- HAGH (hydroxyacylglutathione hydrolase)
- PARK7 (Parkinsonism associated deglycase)
- PNKD (paroxysmal nonkinesigenic dyskinesia)
